Organism: Homo sapiens
Source: Enrichr library ARCHS4 TFs Coexp
Set type: genes whose expression correlates most with the named gene across public RNA-seq samples
Resource: http://amp.pharm.mssm.edu/archs4

Genes (299):
ABCC1, ABCC8, ABHD2, ABL1, AC090094.1, ACLY, ACTN1, ACTN4, ADAM9, ADAMTS2, ADGRA2, AFF1, AFF4, ALDH18A1, ALDH1L2, ANKRD52, ARCN1, ARFGEF2, ARHGAP17, ARHGEF12, ASPH, ASXL2, ATP1A1, ATP2B4, ATRN,
ATXN2L, B4GALT1, BAZ2A, BGN, BHLHE40, BMP1, BPNT2, C11orf24, CALD1, CALR, CALU, CANX, CAPN2, CAPNS1, CAVIN1, CCND1, CD248, CD59, CDC42BPB, CDK12, CHPF, CKAP4, CLIC4, CNOT1, COBLL1,
COL1A1, COL4A2, COL5A1, COL6A1, COL6A2, COL6A3, COPA, COPG1, CPD, CREB3L1, CRIM1, CRTAP, CTDSP2, CTNNA1, CTNND1, DAB2, DAG1, DAP, DDR2, DDX42, DLC1, DOCK1, DPP4, DSP, DVL3,
EDEM1, EFCAB14, EHD2, ELAPOR1, ELL2, EMILIN1, EP300, EPAS1, ERGIC1, ESYT2, EVC, EXT1, FAM114A1, FAM120A, FAT1, FBN1, FKBP10, FKBP9, FLNB, FN1, FNDC3B, FRMD6, FSTL1, FURIN, GALNT10,
GALNT2, GANAB, GBF1, GNG12, GOLGA3, GOLGB1, GORASP2, GREM1, H6PD, HDLBP, HEG1, HNRNPUL1, HSP90B1, HSPA5, HTT, HUWE1, HYOU1, IGFBP4, IL1R1, IL6ST, INHBA, IQGAP1, ITGA2, ITGA5, ITGAV,
ITGB1, ITPR3, ITPRIPL2, JCAD, KANK2, KDELR1, KDELR2, KDELR3, KDM5C, KIAA1217, KIRREL1, KMT2D, LAMA4, LAMB1, LAMB2, LAMC1, LAMP1, LAPTM4A, LARP1, LASP1, LIMA1, LMAN1, LOX, LOXL1, LOXL2,
LPP, LRP1, LTBP1, LTBP2, MAN1A1, MCFD2, MGAT5, MICAL2, MLEC, MMP14, MMP2, MXRA5, MXRA7, MXRA8, MYH9, MYL9, MYLK, MYO1C, MYO1D, MYOF, NCOR2, NCSTN, NDST1, NFAT5, NFE2L1,
NFIC, NIBAN2, NID1, NID2, NIN, NOMO1, NOMO2, OSBP, OSMR, P3H3, P4HB, PALLD, PALM2AKAP2, PAPSS2, PARVA, PATL1, PCOLCE, PCYOX1, PDGFRB, PDIA3, PDIA4, PGRMC2, PIP5K1A, PLBD2, PLOD1,
PLOD2, PLOD3, PLXNB2, POFUT2, POM121, POM121C, PRPF8, PRRC1, PRRC2A, PTPN14, PTPN23, PTPRM, PXDN, RAD23B, RAI14, RALGAPB, RAPH1, RNF128, RRBP1, RUSF1, SCARF2, SEC16A, SEC24A, SEC31A, SEC61A1,
SEL1L, SELENON, SERPINH1, SGMS2, SH3BP4, SH3D19, SH3PXD2A, SHC1, SIPA1L3, SLC12A4, SLC39A14, SLC39A7, SLC4A2, SLC7A1, SLC7A2, SLC7A8, SLC9A1, SMAD3, SMTN, SND1, SNX33, SPTBN1, SRCAP, SRPRA, SRRM2,
SSC5D, SSR1, SSR3, STARD13, SUPT6H, SURF4, SYDE1, SYNJ2, SYVN1, SZRD1, TACC1, TAF1, TAGLN, TBX3, TEAD1, TEX261, TGFBR2, TGOLN2, THBS2, TIMP2, TJP1, TLN1, TM9SF3, TM9SF4, TMEM184B,
TMEM200A, TMEM214, TNS3, TPM4, TRAM1, TRAM2, TRIO, TRIP12, TRRAP, UBE2Z, UBE3C, UBR4, UGGT1, VASN, VEGFC, WFS1, WNK1, WWTR1, YAP1, ZBTB38, ZC3H7B, ZDHHC5, ZFP91, ZNF165

Gene set: CREB3L2 human tf ARCHS4 coexpression
